btb
Homo sapiens, Harmonizome dataset GeneRIF Biological Term Annotations

Set type: biological term
Association: gene-biological term associations from literature-supported statements describing functions of genes
Measurement: association by literature curation

Genes (17):
- MIR34C (microRNA 34c)
- BACH1 (BTB domain and CNC homolog 1)
- KCTD5 (potassium channel tetramerization domain containing 5)
- MAZ (MYC associated zinc finger protein)
- ZBTB17 (zinc finger and BTB domain containing 17)
- ZBTB32 (zinc finger and BTB domain containing 32)
- RHOA (ras homolog family member A)
- ZBTB38 (zinc finger and BTB domain containing 38)
- OCLN (occludin)
- KLF6 (KLF transcription factor 6)
- KLF4 (KLF transcription factor 4)
- NCOR2 (nuclear receptor corepressor 2)
- BCOR (BCL6 corepressor)
- CUL3 (cullin 3)
- BCL6 (BCL6 transcription repressor)
- KLHL7 (kelch like family member 7)
- TJP1 (tight junction protein 1)
